Transcription factor: INSM2 (INSM transcriptional repressor 2)
Species: Homo sapiens
Database: ChEA3 tissue library, muscle
Content: genes co-expressed with the factor in samples of this tissue

Co-expressed genes (300):
SOX3, PTF1A, TMPOP2, H2AC9P, H2BC16P, CTD-2358C21.2, PDSS1P2, CRTAC1, ADGRF3, H3P26, COLEC11, HELT, SLC16A14, POU3F1, RP1-261G23.4, RP11-342F17.2, RP11-347H15.2, DNAJB5P1, TMCC1P1, RP11-589N15.1, LONRF2P2, FRMPD2B, AC006427.2, RETN, PCMTD1P7,
MARK3P3, RP11-511I11.1, EXOC5P1, TRGV10, OR7E148P, GSTA9P, RP5-874C20.8, MSGN1, PRSS57, F9, VN2R19P, DKKL1, ITIH2, H2BP2, RP5-1132H15.3, RP11-259P6.3, H2AC25, RP11-1K3.1, HBZ, CR1L, CTD-2213F21.1, HPCA, AL358852.1, AC010522.1, ANGPTL6,
RP11-318A15.7, RP11-567M21.3, XXBAC-BPG248L24.12, VN1R11P, CTD-2008P7.5, SDR16C5, CAPSL, AD000671.6, FRMD7, CHST8, PMS2P2, C9, ADAMTSL2, MMP23A, LNP1, P2RY12, C2CD4B, TCEA1P1, SCGN, ADAMTS16, GPC3, SMIM21, RPS3P7, H4C7, GC,
SEPTIN7P3, BOLA1, CD80, ADGRE3, RP11-475E11.9, CCDC142, FDXACB1, H4C9, KLHL35, C19orf81, ATRIP, CCDC134, CYP2D7, RP5-875O13.7, CTD-2349B8.1, WNT1, CXCR4, PANO1, SFTPA1, ZSCAN23, AC003002.4, RFESD, P2RY13, C8orf44-SGK3, GFRAL,
EPHX3, AMBP, FOXD4L1, CYP2C8, KDM4D, SLC25A47, GYPB, AC018755.18, RP11-81A1.8, RP11-729L2.2, HOXA10-HOXA9, IL23A, CFAP90, RP1-169K13.3, C19orf44, DPP10, UBTFL11, RP11-490K7.4, TRMT10A, RBM14-RBM4, THAP12P7, RP11-791G16.5, KCNJ1, TNR, SPATS1,
RBAK-RBAKDN, GALC, CATIP, CRISPLD1, ARHGAP11B, FGF20, PSMB11, CTSV, PRR18, NPM1P14, RP11-301M17.1, CFAP119, S100A8, AGAP14P, WBP1, FUCA1, PMS2P7, RYKP1, RP11-744K17.8, IL13RA1, VN1R6P, H1-12P, CTD-2554C21.1, CETN3, CTD-2564P9.3,
TEX22, CYB5D2, PCDHGB4, DNAI7, CNTN4, NEK8, TUBA5P, RP11-1305N21.3, SLC25A20P1, ZIC4, ABCB5, ZCCHC12, DNAJC17, TEFM, RP11-74C1.2, CTC-429C10.7, C18orf32, MTCO1P11, NEMP2, KLHL4, S100A12, LAMC3, RP11-174O3.3, HMGN5, AHSP,
FUT2BP, H2BC6, B9D1, SYCE1L, AKAP3, MFSD8, CCNB3, CCNO, KCTD13, GDF9, SYCP3, COLEC10, HPGDS, AC008686.1, BPIFB1, SERPINA4, ZNF474, SLC9B1, WRAP53, RP11-342F17.1, ZNF628, MRPL55, CTD-2245F17.3, AC015818.6, RP11-488L18.4,
GSX1, SCUBE2, ZBED8L, NCF1B, RP11-165D20.1, SNHG33, SPP1, ZSCAN5A, TAF10, TEX56P, RP11-834C11.7, AC104389.1, CCDC188, C7, RP11-167H9.1, SYS1-DBNDD2, ASTN1, DUSP15, H3C6, RP4-560B9.6, MAGED4, DBP, SDCBP2, SKIDA1, RP11-666A1.7,
HYAL3, TMEM132E, CEP83, RANBP1, DLK1, GRM3, RP11-731C17.1, GSTCD, AP4S1, CTD-3105H18.16, HES7, RPS3AP12, TRO, SEMA4A, C12orf57, TTPA, LINC03043, HMX3, PPY2P, UST, CEP170P1, NPHP3-ACAD11, TBC1D3P1, PSPH, IP6K2,
NPY, AC007906.1, RTL1, SLU7, CCAR1, PGAM1P5, RP5-1033H2.1, AKAIN1, RP11-701H24.9, CFI, UCP1, RBMX, UBAP2, NOP58, VSIG8, METTL14, TMEM79, SOWAHA, DNASE1L2, GYPA, SNCA, CNTN6, TBXT, TEX14, CDPF1,
H2BC15, SEZ6L2, H2BC21, RP1-34B20.19, H2AC12, KLK6, SUSD1, ITGA1, CTD-2319I12.9, AC003002.6, ZNF566, PCDHB10, MAGIX, CALB2, MTERF2, H4C16, ANKRD34A, VSNL1, JPH4, RP1-292L20.2, PCDHGA10, HBE1, DSCAML1, RPL21, CTC1
